Organism: Sus scrofa
Source: Gene Ontology annotations
Aspect: molecular function
Evidence codes: IEA electronic annotation

Genes annotated directly (2):
- PDGFRL: enables, IEA
- PDGFRB: enables, IEA

Further genes annotated to more specific terms (1):
PDGFRA

GO term: platelet-derived growth factor receptor activity
Combining with platelet-derived growth factor receptor ligand and transmitting the signal across the plasma membrane to initiate a change in cell activity.
Identifier: GO:0005017
Synonyms: PDGF receptor activity; PDGF-activated receptor activity; PDGFR activity; platelet-derived growth factor-activated receptor activity
Parent terms: is a transmembrane receptor protein tyrosine kinase activity
Child terms with annotated genes: platelet-derived growth factor alpha-receptor activity (1); platelet-derived growth factor beta-receptor activity (1)
